# myoblast fusion involved in skeletal muscle regeneration

Organism: Sus scrofa
Source: Gene Ontology annotations
Aspect: biological process
Evidence codes: IEA electronic annotation; ISS sequence or structural similarity

A process in which non-proliferating myoblasts, after migrating to the site of injury, fuse into existing damaged fibers or fuse to myotubes to form new fibers, as part of the process of skeletal muscle regeneration. A myoblast is a mononucleate cell type that, by fusion with other myoblasts, gives rise to the myotubes that eventually develop into skeletal muscle fibers.

Genes annotated directly (4):
- CD81 (CD81 molecule): involved in, IEA
- CD9 (CD9 molecule): involved in, ISS
- MYMX (myomixer, myoblast fusion factor): involved in, IEA
- PTGFRN (prostaglandin F2 receptor inhibitor): involved in, IEA

Identifier: GO:0014905
Parent terms: is a myoblast fusion; part of myotube differentiation involved in skeletal muscle regeneration
